Organism: Homo sapiens
Source: DGIdb

Targets (18):
- AKT1 (AKT serine/threonine kinase 1): TTD
- BRAF (B-Raf proto-oncogene, serine/threonine kinase): JAX-CKB
- CHEK1 (checkpoint kinase 1): TTD
- HRAS (HRas proto-oncogene, GTPase): JAX-CKB
- LCK (LCK proto-oncogene, Src family tyrosine kinase): TTD
- MAP2K1 (mitogen-activated protein kinase kinase 1): inhibitor, modulator; ChEMBL, GuideToPharmacology, JAX-CKB, MyCancerGenome
- MAP2K2 (mitogen-activated protein kinase kinase 2): inhibitor; ChEMBL, MyCancerGenome
- MAP3K1 (mitogen-activated protein kinase kinase kinase 1): TTD
- MAP3K2 (mitogen-activated protein kinase kinase kinase 2): TTD
- MAPK1 (mitogen-activated protein kinase 1): TTD
- MAPK12 (mitogen-activated protein kinase 12): TTD
- MAPK8 (mitogen-activated protein kinase 8): TTD
- PRKCA (protein kinase C alpha): TTD
- ROCK1 (Rho associated coiled-coil containing protein kinase 1): TTD
- RPS6KA1 (ribosomal protein S6 kinase A1): DTC
- RPS6KB1 (ribosomal protein S6 kinase B1): TTD
- SGK1 (serum/glucocorticoid regulated kinase 1): TTD
- STK11 (serine/threonine kinase 11): JAX-CKB

Compound: CI-1040
